# xenobiotic transmembrane transport

Organism: Gallus gallus
Source: Gene Ontology annotations
Aspect: biological process
Evidence codes: IEA electronic annotation

The process in which a xenobiotic, a compound foreign to the organism exposed to it, is transported across a membrane. It may be synthesized by another organism (like ampicilin) or it can be a synthetic chemical.

Genes annotated directly: involved in, IEA (5):
ATP8B1, CDC50A, ABCA3, SLC37A3, ABCB11

Identifier: GO:0006855
Synonyms: drug membrane transport
Parent terms: is a xenobiotic transport; is a transmembrane transport
